# Angina

Organism: Homo sapiens
Source: Harmonizome dataset DisGeNET Gene-Disease Associations
Set type: disease
Association: gene-disease associations curated from genetic association studies
Measurement: genetic association by data aggregation from genome-wide association and other genetic association studies

Genes (137):
ABCB1, ABCC9, ACE, ADAMTS7, ADIPOQ, ADM, AGER, AGT, AGTR1, AHR, AKR1A1, ALDH2, APCS, APOE, ARSA, BDNF, BRCA1, CAD, CCL2, CCL3, CCN2, CD14, CD28, CD40LG, CHGA,
CHI3L1, CLCN1, CNR1, CP, CPB2, CRP, CSH1, CSH2, CST3, CXCL13, CXCL16, CXCL8, CXCR4, CYCS, CYP2C19, EBI3, EDN1, ENHO, ERCC8, F2, F3, FGF21, FSD1, FSD1L, FST,
GAST, GP1BA, HIF1A, HLCS, HSPA9, HSPD1, HTR1B, HTR1D, HTR2A, ICAM1, IFNA1, IFNA13, IFNG, IGFBP1, IL10, IL17A, IL17D, IL18, IL18R1, IL1A, IL1B, IL27, IL6, IL7, ITGA2,
ITGA2B, ITGB3, ITIH4, KCNJ8, KL, LCN2, LEP, LGALS3, LGI1, LPA, MBL2, MED23, MMP1, MMP3, MMP9, MON2, MYD88, MYDGF, NFKB1, NOS3, NRDC, P2RY12, PAPPA, PARP1, PCYT1A,
PECAM1, PLA2G1B, PLAU, PLB1, PON1, PPARG, PPARGC1A, PTGS2, PTX3, REN, RLN2, S100A4, SELP, SERP1, SERPINA5, SH2D1A, SIRT1, SMUG1, SULT1E1, THBD, TIMP1, TLR2, TLR4, TNF, TNFRSF11A,
TNFRSF11B, TNFSF14, TNFSF4, TNNI3, TXNIP, TYR, UBAP1, VEGFA, VIP, VPS51, VWF, YWHAZ

Link: https://www.disgenet.org/browser/0/1/0/C0002962
